Compound: PD227981
Species: Homo sapiens
Database: Probes & Drugs

Targets (4):
- FFP: biochemical pActivity 4.1
- MAPT (microtubule associated protein tau): biochemical pActivity 4.5
- RORC (RAR related orphan receptor C): biochemical pActivity 5.65
- THRB (thyroid hormone receptor beta): biochemical pActivity 7.45
